# TRIM14

Organism: Homo sapiens
Source: miEAA, miRTarBase mature

microRNAs (16):
hsa-miR-122b-3p hsa-miR-4261 hsa-miR-15b-5p hsa-miR-450a-1-3p hsa-miR-6739-5p hsa-miR-656-5p hsa-miR-4668-5p hsa-miR-659-3p hsa-miR-6733-5p hsa-miR-4425 hsa-miR-9-5p hsa-miR-4640-3p hsa-miR-21-3p hsa-miR-7-5p hsa-miR-3153 hsa-miR-320a-3p
